# positive regulation of mating type switching

Organism: Saccharomyces cerevisiae S288C
Source: Gene Ontology annotations
Aspect: biological process
Evidence codes: IGI genetic interaction; IMP mutant phenotype

Any process that activates or increases the frequency, rate or extent of mating type switching.

Genes annotated directly (5):
- SNF2 (SWI/SNF catalytic subunit SNF2): involved in, IMP PMID:6436497
- STB1 (Stb1p): involved in, IGI with SWI5 PMID:9393435; IGI with SIN3 PMID:9393435
- SWI1 (Swi1p): involved in, IMP PMID:6436497
- SWI3 (Swi3p): involved in, IMP PMID:6436497
- SWI5 (DNA-binding transcription factor SWI5): involved in, IMP PMID:6436497

Identifier: GO:0031496
Synonyms: up regulation of mating type switching; up-regulation of mating type switching; upregulation of mating type switching
Parent terms: is a regulation of mating type switching; is a positive regulation of developmental process; is a positive regulation of reproductive process
Regulates: positively regulates mating type switching
